Organism: Homo sapiens
Source: DGIdb

Targets (10):
- CBFB (core-binding factor subunit beta): DTC
- CYP3A4 (cytochrome P450 family 3 subfamily A member 4): DTC
- EHMT2 (euchromatic histone lysine methyltransferase 2): DTC
- HSD17B10 (hydroxysteroid 17-beta dehydrogenase 10): DTC
- KDM4A (lysine demethylase 4A): DTC
- MAPT (microtubule associated protein tau): DTC
- POLI (DNA polymerase iota): DTC
- RUNX1 (RUNX family transcription factor 1): DTC
- USP1 (ubiquitin specific peptidase 1): DTC
- VDR (vitamin D receptor): DTC

Compound: α-ERGOCRYPTINE
